endocytosis
Canis lupus familiaris, Gene Ontology annotations

A cellular process in which cells take up external materials or membrane constituents by the invagination of a part of the plasma membrane to form a new membrane-bounded vesicle.

Identifier: GO:0006897
Synonyms: endocytic import into cell; vesicle endocytosis
Parent terms: is a import into cell
Child terms with annotated genes: receptor-mediated endocytosis (115); pinocytosis (6); phagocytosis (70); ubiquitin-dependent endocytosis (5); caveolin-mediated endocytosis (2); presynaptic endocytosis (39); postsynaptic endocytosis (3)
Aspect: biological process
Evidence codes: IBA biological aspect of ancestor; IEA electronic annotation; ISS sequence or structural similarity

Genes annotated directly (3):
- RAB1A (RAB1A, member RAS oncogene family): involved in, IEA; ISS
- RAB5A (RAB5A, member RAS oncogene family): involved in, ISS; IBA; IEA
- RAB5C (RAB5C, member RAS oncogene family): involved in, ISS; IBA; IEA

Genes annotated directly: involved in, IBA; IEA (22):
MYO1A, C9orf72, EHD4, EHD1, MYO1B, MYO1H, MYO6, DENND1A, MYO1E, MYO1D, PIK3C3, SORT1, LOC102156511, REPS2, DENND1B, EHD3, ATP9B, SNX18, SCARA5, MYO1F, NCKIPSD, MYO1G

Genes annotated directly: involved in, IEA (43):
A0A8I3MXM5 A0A8I3P9Q7 AP2M1 ATP6V1H ATP9A BIN1 CLINT1 CLN3 DENND1C DNM1L EEA1 EHD2 ENTHD1 EPN1 EPN2 EPN3 EPS15 EPS15L1 FCHO1 FCHO2 FNBP1 HEATR5A HEATR5B INPPL1 LOC119868890
LRP8 LRRK2 MIB1 MICALL1 MYO1C NECAP1 NECAP2 OPA1 PICALM PIK3C2A QTRT1 RABEP1 RABEP2 RALBP1 SNX33 STEAP2 STON1 STON2

Genes annotated directly: involved in, IEA; IBA (5):
EQTN, SNX9, BIN3, HIP1, HIP1R

Genes annotated directly: involved in, IBA (16):
AP3B2, RAB20, MYO5C, RHOU, LOC119866928, RHOV, RHOQ, LOC403934, AP4B1, MYO5B, PPT1, SH3GL1, RHOJ, CDC42, MYO7A, A0A8I3P5T9

Further genes annotated to more specific terms (186):
LY75, OPHN1, NEDD4L, TGM2, SYT8, LRP6, TFRC, DNM3, SH3GL2, MYH9, BIN2, NOS2, DNAJC13, A0A8I3PNP8, LRP4, SYNJ2, GAS7, HGS, CBL, AP2A1, RAB38, CARMIL1, RAMP2, XKR7, CLTB,
COLEC12, TLR4, SGIP1, ARHGAP25, SNCB, CACNG2, CACNG7, CLTCL1, PECAM1, CD36, SCARB1, ITSN2, LMBRD1, GAS6, AIF1, MERTK, MST1R, PLA2R1, NEDD4, ABL1, TICAM2, CXCL8, LRP1, ITGAV, LRSAM1,
HMGB1, C1orf43, GAK, FCHSD2, ADGRB1, AMPH, AP2B1, CXCL16, RAB32, GULP1, A0A8I3PRT5, TFR2, FCER2, CACNG4, THBS1, BLTP1, AP3M2, ANXA1, DAB2, SNCA, VLDLR, WASF1, APOE, SYK, MX1,
MRC2, CANX, LEP, ICAM4, SNAP91, DRD3, RAMP3, ANXA3, TPCN2, HMMR, ARRB1, DIAPH1, CLEC7A, LDLRAP1, CACNG5, RALB, JMJD6, SDC1, ALOX15, LOC119873859, SNX5, LOC486082, GRK3, TAFA4, LOC119867035,
ACKR3, GRK2, CLCN2, LRP2, MFGE8, LOC475605, LRP1B, SYT1, CD9, NEURL3, DOCK2, XKR4, TREM2, AMN, HAVCR1, LDLR, PIKFYVE, TM9SF4, LMBR1L, CORO1A, CLTA, STAB2, LEPR, RAB31, NEURL1B,
SORL1, CLTC, RAMP1, AP2A2, PYCARD, DNASE2, ARL8B, CACNG8, MAPKAPK3, ELANE, NCF4, PLD4, SAG, MSR1, ARHGEF37, SLC9B2, MX2, MYD88, SH3BP1, ARR3, ITGB1, LDLRAD3, RARA, IFNG, GPR107,
SYT13, IL10RA, ANXA11, ITCH, FCER1G, LYVE1, SIGLEC1, DNAJC6, FCGR1A, CAPN2, SNCG, RAB11FIP2, RAB29, MRC1, PACSIN2, SYT2, TYRO3, AP3M1, ADRB2, XKR8, ASGR1, CAV1, RAB9A, DNM1, RAB7A,
MAPKAPK2, SYT12, SYT5, RAB7B, ARRB2, RAB39A, CACNG3, AXL, SYNJ1, SCARB2, RALA
